Cell type: Natural killer (NK) cells, Multiple tissues
Species: Homo sapiens
Database: singleCellBase
Subtypes: NK cells
Papers: Peripheral T cell expansion predicts tumour infiltration and clinical response | Single-cell RNA sequencing reveals the heterogeneity of liver-resident immune cells in Human | Localization of Cell Receptor-Related Genes of SARS-CoV-2 in the Kidney through Single-Cell Transcriptome Analysis
Tissue: Multiple tissues

Markers, PMID 32103181 (1):
NKG7

Markers, PMID 32351704 (12):
- XCL2 (X-C motif chemokine ligand 2)
- CXCR6 (C-X-C motif chemokine receptor 6)
- KLRC1 (killer cell lectin like receptor C1)
- TYROBP (transmembrane immune signaling adaptor TYROBP)
- KLRF1 (killer cell lectin like receptor F1)
- GSTP1 (glutathione S-transferase pi 1)
- GZMK (granzyme K)
- XCL1 (X-C motif chemokine ligand 1)
- FCER1G (Fc epsilon receptor Ig)
- CCL3 (C-C motif chemokine ligand 3)
- IL2RB (interleukin 2 receptor subunit beta)
- CD160 (CD160 molecule)

Markers, PMID 32351704 (12):
PRF1, SPON2, KLRF2, GNLY, PTGDS, NKG7, FCGR3A, LGALS1, GZMB, TYROBP, FGFBP2, CX3CR1

Markers, PMID 32903321 (1):
NKG7
